lateral oviduct circular muscle cell
Drosophila melanogaster, Alliance of Genome Resources curated wild-type expression

Muscle cell that is part of a striated array of circular muscle fibers forming an almost continuous sheet around the lateral oviduct (Miller, 1950; McQueen et al., 2922).

Identifier: FBbt:00007338
Parent terms: is a adult circular muscle cell; is a female-specific anatomical entity; part of lateral oviduct

Genes expressed here (2):
- Hsp60C (Heat shock protein 60C): (adult stage, immunohistochemistry) PMID:18386820
- Mef2 (Myocyte enhancer factor 2): (adult stage, in situ reporter) PMID:25396431
